Organism: Mus musculus
Source: Enrichr library CellMarker 2024
Set type: marker genes of a cell type
Resource: http://bio-bigdata.hrbmu.edu.cn/CellMarker/

Genes (301):
Cldn15, Guca2b, Foxo6, Arf1, Smarca4, Dbn1, Ift122, Drg1, Glis2, Lypd8, Tff3, Pard3b, Vezf1, Mgam, Trit1, Pcyox1l, Krt19, Dpysl2, Snn, Gpd1, Sh3bgrl3, Trib1, Tmem176b, Cdk5r1, Rfx3,
Tspo, Reg4, Rybp, Ube2b, Hbp1, Hectd4, Pkp1, Syt13, Tead1, Atp5pd, Tmem44, Mfng, Grn, Pde7a, Poc1a, Hoxa5, Btbd17, Clta, Utrn, Tbc1d9, Trappc1, Rbm27, Rab15, Stxbp1, Mttp,
Apoa4, Myt1, Ssh3, Apoa1, Anapc5, B2m, Cdc14b, Ranbp3, Tuba1a, Cep162, Rnf6, Enpp3, Crip1, Zfp428, Hira, Ttyh2, Fgd6, Pdgfb, Zc3h12a, Ppp2ca, Tubb2b, Larp1, Sox4, Prdx2, Cracr2b,
Prap1, Hyal2, Osbpl5, Tmem129, Spint2, Mycl, Ptprf, Tkfc, Ppib, Pradc1, Vwa5b2, Vasp, H1f2, CKMT1B, Spink4, Slc7a5, Psma3, Snd1, Mtch1, Ttyh3, Plxnb1, Rhou, Dmpk, Cln6, St18,
Fbxo11, Rnase1, Ap1m2, Gsto1, Tecpr1, Hadha, Akap9, Tceanc2, Klc1, Arrdc3, Neurog3, Alpi, Tedc2, Tcf3, Fth1, Papss2, Atp1a1, Ldb1, Prdx1, Ddx24, Slco4a1, Steap2, Rbm22, Ankrd12, Ppp1r14b,
Gpx2, Shb, Cdk8, Khk, Jpt1, Nup88, Ddr1, Selenok, Asf1a, Lsm14b, Lfng, Qsox1, Mcfd2, Jun, Mex3b, Rap2b, Chgb, Nono, Lgals2, ZNF3, Lpar6, Btg2, Ptprs, Serf2, Slc29a1,
Ampd3, Pgam1, Cog1, Gsta4, Sp9, Bzw1, Glul, Tubb4a, Cpne8, Fbxo32, Slc39a2, Gapdh, Gpx1, Fcgbp, Rbm10, Rin3, Rnf114, Sfi1, Cpt2, Zfp326, Pigq, Cnksr3, Hepacam2, Neo1, Tmem59,
Litaf, S100a6, Hes6, Gtf2i, Gsta1, Cd63, ADH1A, Chd7, Immp1l, Gtf2b, Hnrnpa0, Gse1, Dynll1, Cbfa2t3, Marcksl1, Smarcd2, Rcor2, Tspan5, Ube2v2, Txnip, MT2A, Aplp1, Arhgef28, Fam222a, Yme1l1,
Cct4, Nelfb, Ifitm2, Ulk1, Iffo2, Cdk2ap1, Bccip, Trpv6, Arap1, Pigr, Aldob, Fhip1b, Ucp2, Hdac2, Cdk4, Rnf167, R3hdm4, Gstm3, Pgm2l1, Fabp2, Prom1, Sf3a3, Mpzl1, Dpysl5, Mta1,
Numbl, Fgd4, Ddit4, Dnajc18, Prxl2a, Top1, Unc5b, Ldha, Tm4sf20, Krt7, Mia, Hdac6, Tead2, Pdlim1, Rpl31, Fbxw11, Kdm1a, Spg21, Hunk, Gpsm1, Rpl37a, Ang, Drap1, Pgk1, Rbfox2,
Sorcs2, Ubb, Slc29a4, Cdx2, Ciao2b, Bmpr1a, Cnpy2, Map2k1, Fxyd3, Clps, Atp6v0e, Cdkal1, Grpel2, Mrap, Bbx, Mrfap1, Caprin1, Lzts2, H3-3A, Ddr2, H3-3B, Rnf41, Rap1gap2, Zswim6, Oat,
Atp1b1, Insm1, Lrp5, P4hb, Ppp4r2, Tgm5, Epb42, Ptma, Rabep1, Gnb2, Hpcal1, Mtif3, Map4k4, Marcks, Gpat4, Tecr, Gadd45a, Usf2, Slc5a1, Ccl25, Gadd45g, Gstm1, Hsd11b2, Bri3, Cox6b1,
Vps37c

Gene list: Enteroendocrine Precursor Cell Intestinal Crypt Mouse
